phospholipid transport (GO:0015914)
Homo sapiens, miEAA, GO Annotations indirect mature

microRNAs (485):
hsa-miR-212-3p, hsa-miR-4442, hsa-miR-519c-3p, hsa-miR-548f-3p, hsa-miR-130b-3p, hsa-miR-6776-5p, hsa-miR-4732-3p, hsa-miR-526b-5p, hsa-miR-197-5p, hsa-miR-548ap-3p, hsa-miR-548ap-5p, hsa-miR-548o-3p, hsa-miR-548n, hsa-miR-216a-3p, hsa-miR-6768-5p, hsa-miR-548aj-5p, hsa-miR-4771, hsa-miR-548l, hsa-miR-7158-5p, hsa-miR-595, hsa-miR-19b-3p, hsa-miR-186-3p, hsa-miR-300, hsa-miR-3163, hsa-miR-4282,
hsa-miR-548au-5p, hsa-miR-215-3p, hsa-miR-488-3p, hsa-miR-374a-5p, hsa-miR-3121-3p, hsa-miR-6873-3p, hsa-miR-20a-5p, hsa-miR-92a-3p, hsa-miR-16-5p, hsa-miR-142-3p, hsa-miR-27b-3p, hsa-miR-4803, hsa-miR-129-2-3p, hsa-miR-6876-5p, hsa-miR-5692c, hsa-miR-662, hsa-miR-6893-5p, hsa-miR-512-3p, hsa-miR-548c-3p, hsa-miR-3680-3p, hsa-miR-148b-3p, hsa-miR-106b-3p, hsa-miR-6809-3p, hsa-miR-548a-3p, hsa-miR-3157-5p,
hsa-miR-5692b, hsa-miR-7-5p, hsa-miR-6867-5p, hsa-miR-4293, hsa-miR-1304-3p, hsa-miR-636, hsa-miR-6086, hsa-miR-548i, hsa-miR-4510, hsa-miR-181a-5p, hsa-miR-127-5p, hsa-miR-192-3p, hsa-miR-93-5p, hsa-miR-6770-5p, hsa-miR-5011-5p, hsa-miR-4789-5p, hsa-miR-8054, hsa-miR-548as-3p, hsa-miR-1233-3p, hsa-miR-6742-3p, hsa-miR-5003-3p, hsa-miR-96-5p, hsa-miR-329-3p, hsa-miR-2276-3p, hsa-miR-126-3p,
hsa-miR-335-5p, hsa-miR-205-3p, hsa-miR-30e-3p, hsa-miR-6778-5p, hsa-miR-526b-3p, hsa-miR-135a-5p, hsa-miR-670-5p, hsa-miR-1910-3p, hsa-miR-181b-5p, hsa-miR-548ae-5p, hsa-miR-5010-3p, hsa-miR-6785-5p, hsa-miR-5189-3p, hsa-miR-548t-5p, hsa-miR-409-5p, hsa-miR-345-3p, hsa-miR-4638-5p, hsa-miR-381-3p, hsa-miR-5011-3p, hsa-miR-4446-3p, hsa-miR-520d-5p, hsa-miR-4778-3p, hsa-miR-4691-3p, hsa-miR-8053, hsa-miR-3132,
hsa-miR-450a-1-3p, hsa-miR-6808-5p, hsa-miR-30a-5p, hsa-miR-190a-3p, hsa-miR-1343-5p, hsa-miR-98-3p, hsa-miR-4728-5p, hsa-miR-132-3p, hsa-miR-24-3p, hsa-miR-331-3p, hsa-miR-548g-3p, hsa-miR-301b-3p, hsa-miR-548bb-5p, hsa-miR-3134, hsa-miR-6845-3p, hsa-miR-6771-5p, hsa-miR-548b-5p, hsa-miR-324-5p, hsa-miR-26b-5p, hsa-miR-6890-3p, hsa-miR-484, hsa-miR-877-3p, hsa-miR-605-5p, hsa-miR-3155b, hsa-miR-6741-5p,
hsa-miR-302c-3p, hsa-miR-101-3p, hsa-miR-527, hsa-miR-32-5p, hsa-miR-3666, hsa-miR-30e-5p, hsa-miR-7850-5p, hsa-miR-203a-3p, hsa-miR-762, hsa-miR-4514, hsa-miR-454-3p, hsa-miR-548at-3p, hsa-miR-6788-5p, hsa-miR-128-3p, hsa-miR-412-3p, hsa-miR-6127, hsa-miR-1304-5p, hsa-miR-802, hsa-miR-6515-3p, hsa-miR-3665, hsa-miR-6810-3p, hsa-let-7b-5p, hsa-miR-4446-5p, hsa-miR-6513-5p, hsa-miR-106a-5p,
hsa-miR-3913-5p, hsa-miR-7-1-3p, hsa-miR-218-5p, hsa-miR-769-5p, hsa-miR-6507-5p, hsa-let-7f-1-3p, hsa-miR-4668-3p, hsa-miR-5688, hsa-miR-3681-3p, hsa-miR-4294, hsa-miR-30d-5p, hsa-miR-8485, hsa-miR-548au-3p, hsa-miR-8062, hsa-miR-765, hsa-miR-152-3p, hsa-miR-5006-3p, hsa-miR-548h-3p, hsa-miR-187-5p, hsa-miR-2113, hsa-miR-149-3p, hsa-miR-6780a-5p, hsa-miR-593-3p, hsa-miR-7-2-3p, hsa-miR-4428,
hsa-miR-4795-3p, hsa-miR-1252-5p, hsa-miR-30c-2-3p, hsa-miR-548y, hsa-miR-548h-5p, hsa-miR-7852-3p, hsa-miR-497-3p, hsa-miR-4692, hsa-miR-548az-5p, hsa-miR-3617-5p, hsa-miR-4536-5p, hsa-miR-557, hsa-miR-7162-5p, hsa-miR-4319, hsa-miR-548av-5p, hsa-miR-92b-3p, hsa-miR-149-5p, hsa-miR-4681, hsa-miR-942-5p, hsa-miR-1276, hsa-miR-6818-3p, hsa-miR-1972, hsa-miR-30b-5p, hsa-miR-2277-3p, hsa-miR-1283,
hsa-miR-4640-5p, hsa-miR-1468-3p, hsa-miR-6864-3p, hsa-miR-4473, hsa-miR-7843-3p, hsa-miR-19a-3p, hsa-miR-199a-5p, hsa-miR-22-3p, hsa-miR-4452, hsa-miR-6514-5p, hsa-miR-185-5p, hsa-miR-520f-3p, hsa-miR-6815-3p, hsa-miR-4301, hsa-miR-3913-3p, hsa-miR-1185-2-3p, hsa-miR-215-5p, hsa-miR-625-3p, hsa-miR-758-3p, hsa-miR-421, hsa-miR-7106-5p, hsa-miR-505-5p, hsa-miR-6801-3p, hsa-miR-6873-5p, hsa-miR-516a-3p,
hsa-miR-548aa, hsa-miR-548aw, hsa-miR-676-5p, hsa-miR-4762-5p, hsa-miR-6516-5p, hsa-miR-4795-5p, hsa-miR-449b-3p, hsa-miR-140-3p, hsa-miR-4284, hsa-miR-1228-3p, hsa-miR-3613-3p, hsa-let-7b-3p, hsa-miR-193b-3p, hsa-miR-552-3p, hsa-miR-135b-5p, hsa-miR-1539, hsa-miR-6849-3p, hsa-miR-196a-3p, hsa-miR-6782-5p, hsa-miR-495-3p, hsa-miR-3916, hsa-miR-3652, hsa-miR-1247-3p, hsa-miR-4534, hsa-miR-3616-5p,
hsa-miR-519b-3p, hsa-miR-4635, hsa-miR-548g-5p, hsa-miR-30d-3p, hsa-miR-18b-5p, hsa-miR-6133, hsa-miR-100-5p, hsa-miR-1236-3p, hsa-miR-7851-3p, hsa-miR-487b-3p, hsa-miR-548ay-5p, hsa-miR-3121-5p, hsa-miR-7847-3p, hsa-miR-548x-5p, hsa-miR-5693, hsa-miR-4430, hsa-miR-8070, hsa-miR-622, hsa-miR-4733-5p, hsa-miR-142-5p, hsa-miR-548f-5p, hsa-miR-548a-5p, hsa-miR-6811-5p, hsa-miR-5590-3p, hsa-miR-3154,
hsa-miR-7977, hsa-miR-744-5p, hsa-miR-6878-5p, hsa-miR-3610, hsa-miR-6806-3p, hsa-miR-410-3p, hsa-miR-548o-5p, hsa-miR-183-3p, hsa-miR-2392, hsa-miR-4736, hsa-miR-98-5p, hsa-miR-548j-5p, hsa-miR-539-5p, hsa-miR-516b-3p, hsa-miR-3179, hsa-miR-1289, hsa-miR-548ad-5p, hsa-miR-8082, hsa-miR-30c-1-3p, hsa-miR-3605-5p, hsa-miR-501-5p, hsa-miR-299-5p, hsa-miR-4666a-3p, hsa-miR-4680-3p, hsa-miR-6894-5p,
hsa-miR-143-3p, hsa-miR-140-5p, hsa-miR-6748-5p, hsa-miR-648, hsa-miR-6779-5p, hsa-miR-4786-5p, hsa-miR-1277-5p, hsa-miR-641, hsa-miR-3689a-3p, hsa-miR-203b-3p, hsa-miR-5680, hsa-miR-519d-3p, hsa-miR-133a-3p, hsa-miR-939-5p, hsa-miR-1260b, hsa-miR-153-5p, hsa-miR-192-5p, hsa-miR-548z, hsa-miR-223-5p, hsa-miR-106a-3p, hsa-miR-4309, hsa-miR-548t-3p, hsa-miR-548k, hsa-miR-4753-3p, hsa-miR-1229-3p,
hsa-miR-4492, hsa-miR-4324, hsa-miR-3122, hsa-miR-518a-5p, hsa-miR-548c-5p, hsa-miR-6740-3p, hsa-miR-1273h-5p, hsa-miR-573, hsa-miR-181d-5p, hsa-miR-30a-3p, hsa-miR-559, hsa-miR-4726-5p, hsa-miR-1284, hsa-miR-935, hsa-miR-223-3p, hsa-miR-5197-3p, hsa-miR-548ac, hsa-miR-6835-3p, hsa-miR-4262, hsa-miR-651-3p, hsa-miR-4295, hsa-miR-3133, hsa-miR-4476, hsa-miR-6883-5p, hsa-miR-4776-3p,
hsa-miR-548am-5p, hsa-miR-5692a, hsa-miR-5196-5p, hsa-miR-4432, hsa-miR-6077, hsa-miR-383-3p, hsa-let-7f-2-3p, hsa-miR-382-3p, hsa-miR-940, hsa-miR-6750-3p, hsa-miR-3680-5p, hsa-miR-3942-3p, hsa-miR-342-3p, hsa-miR-6073, hsa-miR-1827, hsa-miR-129-1-3p, hsa-miR-4703-3p, hsa-miR-5091, hsa-miR-520h, hsa-miR-6511a-5p, hsa-miR-2467-3p, hsa-miR-4639-3p, hsa-miR-432-5p, hsa-miR-3202, hsa-miR-4755-5p,
hsa-let-7a-3p, hsa-miR-580-5p, hsa-miR-505-3p, hsa-miR-377-5p, hsa-miR-4717-5p, hsa-miR-1185-5p, hsa-miR-4708-3p, hsa-miR-548d-5p, hsa-miR-511-3p, hsa-miR-374b-5p, hsa-miR-615-3p, hsa-miR-548az-3p, hsa-miR-5739, hsa-miR-548ak, hsa-miR-4539, hsa-miR-126-5p, hsa-miR-4671-3p, hsa-miR-4528, hsa-miR-548aq-5p, hsa-miR-657, hsa-miR-125b-5p, hsa-miR-6841-3p, hsa-miR-141-3p, hsa-miR-548b-3p, hsa-miR-5694,
hsa-miR-4747-5p, hsa-miR-3155a, hsa-miR-548e-3p, hsa-miR-6083, hsa-miR-548ar-5p, hsa-miR-1233-5p, hsa-miR-506-5p, hsa-miR-3928-5p, hsa-miR-4422, hsa-miR-6880-5p, hsa-miR-6794-3p, hsa-miR-148a-3p, hsa-miR-548v, hsa-miR-3689b-3p, hsa-miR-181c-5p, hsa-miR-130a-3p, hsa-miR-4533, hsa-miR-548ay-3p, hsa-miR-3672, hsa-miR-106b-5p, hsa-miR-30c-5p, hsa-miR-20b-5p, hsa-miR-1307-3p, hsa-miR-1229-5p, hsa-miR-6817-3p,
hsa-miR-200a-3p, hsa-miR-362-3p, hsa-miR-6716-5p, hsa-miR-450b-5p, hsa-miR-26b-3p, hsa-miR-6129, hsa-miR-3140-5p, hsa-miR-5700, hsa-miR-6765-3p, hsa-miR-4709-5p, hsa-miR-507, hsa-miR-4251, hsa-miR-3689c, hsa-miR-6760-5p, hsa-miR-27a-3p, hsa-miR-548ab, hsa-miR-124-3p, hsa-miR-6895-3p, hsa-miR-129-5p, hsa-miR-4672, hsa-miR-125a-5p, hsa-miR-6765-5p, hsa-miR-369-3p, hsa-miR-6508-5p, hsa-miR-7704,
hsa-miR-5094, hsa-miR-887-5p, hsa-miR-548ar-3p, hsa-miR-6746-5p, hsa-miR-4678, hsa-miR-524-5p, hsa-miR-6741-3p, hsa-miR-548w, hsa-miR-3198, hsa-miR-1323, hsa-miR-6845-5p, hsa-miR-4286, hsa-miR-7110-3p, hsa-miR-6762-5p, hsa-miR-548as-5p, hsa-miR-365a-3p, hsa-miR-5001-5p, hsa-miR-519a-3p, hsa-miR-520g-3p, hsa-miR-431-5p, hsa-miR-6827-5p, hsa-miR-6130, hsa-miR-1185-1-3p, hsa-miR-221-3p, hsa-miR-30b-3p,
hsa-miR-6799-5p, hsa-miR-17-5p, hsa-miR-548bb-3p, hsa-miR-548d-3p, hsa-miR-375-3p, hsa-miR-8060, hsa-miR-4498, hsa-miR-377-3p, hsa-miR-301a-3p, hsa-miR-6511b-5p
